positive regulation of smooth muscle cell apoptotic process
Sus scrofa, Gene Ontology annotations

Any process that activates or increases the frequency, rate, or extent of smooth muscle cell apoptotic process.

Identifier: GO:0034393
Synonyms: positive regulation of SMC apoptosis; up regulation of smooth muscle cell apoptosis; up-regulation of smooth muscle cell apoptosis; upregulation of smooth muscle cell apoptosis
Parent terms: is a positive regulation of muscle cell apoptotic process; is a regulation of smooth muscle cell apoptotic process
Regulates: positively regulates smooth muscle cell apoptotic process
Child terms with annotated genes: positive regulation of vascular associated smooth muscle cell apoptotic process (3)
Aspect: biological process
Evidence codes: IEA electronic annotation; ISS sequence or structural similarity

Genes annotated directly (1):
- FOXO1 (forkhead box O1): involved in, ISS

Genes annotated directly: involved in, IEA (4):
IFNG, IL12A, CDKN2A, IL12B

Further genes annotated to more specific terms (3):
E2F3, MFN2, SOD2
